catecholaminergic polymorphic ventricular tachycardia 5
Xenopus laevis, Alliance of Genome Resources disease annotations

A catecholaminergic polymorphic ventricular tachycardia that is characterized by autosomal recessive inheritance and has material basis in homozygous or compound heterozygous mutation in the TRDN gene on chromosome 6q22.

Identifier: DOID:0060679
Synonyms: CARDAR; cardiac arrhythmia syndrome, with or without skeletal muscle weakness; catecholaminergic polymorphic ventricular tachycardia 5, with or without muscle weakness; CPVT5; CVPT5
Parent terms: is a catecholaminergic polymorphic ventricular tachycardia; is a Muscle Weakness
Evidence codes: IEA electronic annotation

Associated genes (1):
- trdn.L (triadin L homeolog): implicated via orthology, IEA based on TRDN (Hsa)
